# mesoderm development

Organism: Xenopus laevis
Source: Gene Ontology annotations
Aspect: biological process
Evidence codes: IDA direct assay; IEA electronic annotation; IEP expression pattern; IMP mutant phenotype; ISA sequence alignment; ISS sequence or structural similarity

The process whose specific outcome is the progression of the mesoderm over time, from its formation to the mature structure. The mesoderm is the middle germ layer that develops into muscle, bone, cartilage, blood and connective tissue.

Genes annotated directly (11):
- fgf2.L (fibroblast growth factor 2 L homeolog): acts upstream of or within, IDA PMID:32859582; IDA PMID:8582276 | involved in, IDA PMID:32859582
- foxc2.L (forkhead box C2 L homeolog): acts upstream of or within, IEP PMID:11291856
- foxd1.L (forkhead box D1 L homeolog): acts upstream of or within, IMP PMID:10096060
- irx1.L (iroquois homeobox 1 L homeolog): acts upstream of or within, IMP PMID:11747072
- irx3.L (iroquois homeobox 3 L homeolog): acts upstream of or within, ISA PMID:10457021
- lmo4.2.L (LIM domain only 4, gene 2 L homeolog): acts upstream of or within, IMP PMID:14651938
- pnhd.L (pinhead L homeolog): acts upstream of or within, IDA PMID:32859582 | involved in, IDA PMID:32859582
- pqbp1.L (polyglutamine binding protein 1 L homeolog): acts upstream of or within positive effect, IMP PMID:25209246
- smad2.L (SMAD family member 2 L homeolog): acts upstream of or within, IEA
- wbp11.L (WW domain binding protein 11 L homeolog): acts upstream of or within positive effect, IMP PMID:25209246
- wnt8a.L (Wnt family member 8A L homeolog): acts upstream of or within, IDA PMID:32859582 | involved in, IDA PMID:32859582

Genes annotated directly: acts upstream of or within, ISS (4):
foxc1.L, foxc2.S, irx1.S, lmo4.2.S

Further genes annotated to more specific terms (32):
- cxcl12.L (C-X-C motif chemokine ligand 12 L homeolog)
- cxcr4.L (C-X-C motif chemokine receptor 4 L homeolog)
- cxcr4.S (C-X-C motif chemokine receptor 4 S homeolog)
- dand5.S (DAN domain family member 5, BMP antagonist S homeolog)
- eomes.L (eomesodermin L homeolog)
- fgf8.L (fibroblast growth factor 8 L homeolog)
- foxa1.L (forkhead box A1 L homeolog)
- foxa1.S (forkhead box A1 S homeolog)
- foxa2.L (forkhead box A2 L homeolog)
- foxa2.S (forkhead box A2 S homeolog)
- foxa4.L (forkhead box A4 L homeolog)
- foxa4.S (forkhead box A4 S homeolog)
- foxd3.L (forkhead box D3 L homeolog)
- foxh1.L (forkhead box H1 L homeolog)
- fzd7.L (frizzled class receptor 7 L homeolog)
- fzd7.S (frizzled class receptor 7 S homeolog)
- gdf3.S (growth differentiation factor 3 S homeolog)
- map3k7.L (mitogen-activated protein kinase kinase kinase 7 L homeolog)
- nlk.2.S (nemo-like kinase, gene 2 S homeolog)
- nodal1.L (nodal homolog 1 L homeolog)
- nodal2.L (nodal homolog 2 L homeolog)
- p2ry4.L (pyrimidinergic receptor P2Y, G-protein coupled, 4 L homeolog)
- rab7a.L (RAB7A, member RAS oncogene family L homeolog)
- sia1.L (siamois homeodomain 1 L homeolog)
- stat3.2.L (signal transducer and activator of transcription 3, gene 2 L homeolog)
- stat3.L (signal transducer and activator of transcription 3 gene 1 L homeolog)
- tbx20.L (T-box 20 L homeolog)
- tle4.S (TLE family member 4, transcriptional corepressor S homeolog)
- vegt.L (vegt protein L homeolog)
- ventx1.2.S (VENT homeobox 1, gene 2 S homeolog)
- ventx1.L (VENT homeobox 1 gene 1 L homeolog)
- ventx1.S (VENT homeobox 1 gene 1 S homeolog)

Identifier: GO:0007498
Parent terms: is a tissue development; is a animal gross anatomical part developmental process
Child terms with annotated genes: axial mesoderm development (2); mesoderm morphogenesis (32); paraxial mesoderm development (4); lateral mesoderm development (3)
